microRNA: hsa-let-7f-5p (part 1 of 4)
Species: Homo sapiens
Database: DIANA-TarBase v9

Genes raised by the microRNA, by qPCR (1):
TG

Targets supported by CLASH (1):
- ROR2 (ROR family WNT receptor 2)

Targets supported by CLASH, Chimeric fragments, HITS-CLIP, Luciferase Reporter Assay, PAR-CLIP, qCLASH (1):
- HMGA2 (high mobility group AT-hook 2)

Targets supported by CLASH, Chimeric fragments, HITS-CLIP, PAR-CLIP, qCLASH (1):
- ZFP36 (ZFP36 zinc finger CCCH-type)

Targets supported by CLASH, HITS-CLIP (1):
CNOT8

Targets supported by CLASH, HITS-CLIP, PAR-CLIP (5):
RABEP1 THOC5 TSPAN3 UBAP2 UBAP2L

Targets supported by CLASH, HITS-CLIP, PAR-CLIP, qCLASH (1):
- MT-ND5 (mitochondrially encoded NADH dehydrogenase 5)

Targets supported by CLASH, PAR-CLIP (1):
NUDT4

Targets supported by Chimeric fragments (30):
FASTKD5 CRLF3 NCR3LG1 CPSF3 TUBA1C HOXD10 RTL6 REST GNAI1 C1QBP ZDHHC7 UAP1 TIMM21 MED8 RRS1 ZEB1 SLC37A3 NEFL CENPA ZNF697 ZC3H11A PALB2 ID2 SAT1 SMAD1
UQCRH TXN ZNF569 MEX3C C1D

Targets supported by Chimeric fragments, HITS-CLIP (29):
AMOT, ANKRA2, ASPNAT, BRF2, DENND6A, EIF3F, FAM171B, FAM220A, ID4, KBTBD8, KCNJ2, MATR3, MSH2, MSMO1, NAPG, NCOA7, NDUFB4, PTGR3, RAN, RAP2A, RAP2C, RPS27, RRAGA, SLC22A17, ZNF526,
ZNF620, ZNF641, ZNF703, ZNF799

Targets supported by Chimeric fragments, HITS-CLIP, Luciferase Reporter Assay, PAR-CLIP (1):
PRDM1

Targets supported by Chimeric fragments, HITS-CLIP, Luciferase Reporter Assay, PAR-CLIP, qCLASH (1):
- DYRK2 (dual specificity tyrosine phosphorylation regulated kinase 2)

Targets supported by Chimeric fragments, HITS-CLIP, PAR-CLIP (128):
- ZC3HAV1 (zinc finger CCCH-type containing, antiviral 1)
- RBM12B (RNA binding motif protein 12B)
- USP36 (ubiquitin specific peptidase 36)
- HIC2 (HIC ZBTB transcriptional repressor 2)
- ATP6V1C1 (ATPase H+ transporting V1 subunit C1)
- LIMS1 (LIM zinc finger domain containing 1)
- SPEN (spen family transcriptional repressor)
- SURF4 (surfeit 4)
- SKI (SKI proto-oncogene)
- TNRC6C (trinucleotide repeat containing adaptor 6C)
- MORC3 (MORC family CW-type zinc finger 3)
- TMOD2 (tropomodulin 2)
- GMNN (geminin DNA replication inhibitor)
- MARCKS (myristoylated alanine rich protein kinase C substrate)
- NCOA2 (nuclear receptor coactivator 2)
- GRPEL2 (GrpE like 2, mitochondrial)
- PLAG1 (PLAG1 zinc finger)
- TP53INP2 (tumor protein p53 inducible nuclear protein 2)
- ERGIC2 (ERGIC and golgi 2)
- ZNF567 (zinc finger protein 567)
- EIF3D (eukaryotic translation initiation factor 3 subunit D)
- ELL (elongation factor for RNA polymerase II)
- CHML (CHM like Rab escort protein)
- ZNF256 (zinc finger protein 256)
- QRICH1 (glutamine rich 1)
- KLHL15 (kelch like family member 15)
- SSX2IP (SSX family member 2 interacting protein)
- LRIG2 (leucine rich repeats and immunoglobulin like domains 2)
- UBE2T (ubiquitin conjugating enzyme E2 T)
- CHD8 (chromodomain helicase DNA binding protein 8)
- CSNK1E (casein kinase 1 epsilon)
- POGZ (pogo transposable element derived with ZNF domain)
- SETD5 (SET domain containing 5)
- RSAD1 (radical S-adenosyl methionine domain containing 1)
- FLAD1 (flavin adenine dinucleotide synthetase 1)
- TASOR2 (transcription activation suppressor family member 2)
- BLM (BLM RecQ like helicase)
- STK24 (serine/threonine kinase 24)
- SPRYD4 (SPRY domain containing 4)
- GPR63 (G protein-coupled receptor 63)
- FOXC1 (forkhead box C1)
- NRF1 (nuclear respiratory factor 1)
- PPP2CA (protein phosphatase 2 catalytic subunit alpha)
- ACLY (ATP citrate lyase)
- TMEM243 (transmembrane protein 243)
- ZNF639 (zinc finger protein 639)
- RNPS1 (RNA binding protein with serine rich domain 1)
- TMPPE (transmembrane protein with metallophosphoesterase domain)
- PEG10 (paternally expressed 10)
- DDX24 (DEAD-box helicase 24)
- ZNF644 (zinc finger protein 644)
- MASTL (microtubule associated serine/threonine kinase like)
- ATXN1 (ataxin 1)
- HSDL1 (hydroxysteroid dehydrogenase like 1)
- NME6 (NME/NM23 nucleoside diphosphate kinase 6)
- ASXL2 (ASXL transcriptional regulator 2)
- NHLRC3 (NHL repeat containing 3)
- STX16 (syntaxin 16)
- ZMYND8 (zinc finger MYND-type containing 8)
- NR2F2 (nuclear receptor subfamily 2 group F member 2)
- ZNF566 (zinc finger protein 566)
- RBSN (rabenosyn, RAB effector)
- ANKLE2 (ankyrin repeat and LEM domain containing 2)
- RGS16 (regulator of G protein signaling 16)
- POLR2B (RNA polymerase II subunit B)
- LIN54 (lin-54 DREAM MuvB core complex component)
- C5orf24 (chromosome 5 open reading frame 24)
- PAG1 (phosphoprotein membrane anchor with glycosphingolipid microdomains 1)
- SALL1 (spalt like transcription factor 1)
- CHD6 (chromodomain helicase DNA binding protein 6)
- VANGL1 (VANGL planar cell polarity protein 1)
- CHD7 (chromodomain helicase DNA binding protein 7)
- ZNF230 (zinc finger protein 230)
- AKAP10 (A-kinase anchoring protein 10)
- NUP62 (nucleoporin 62)
- PPP6R1 (protein phosphatase 6 regulatory subunit 1)
- BCL2 (BCL2 apoptosis regulator)
- APP (amyloid beta precursor protein)
- MMS22L (MMS22 like, DNA repair protein)
- NAP1L1 (nucleosome assembly protein 1 like 1)
- HSP90AB1 (heat shock protein 90 alpha family class B member 1)
- HNRNPF (heterogeneous nuclear ribonucleoprotein F)
- ANKHD1-EIF4EBP3 (ANKHD1-EIF4EBP3 readthrough)
- RFX7 (regulatory factor X7)
- UBE2W (ubiquitin conjugating enzyme E2 W)
- THRAP3 (thyroid hormone receptor associated protein 3)
- TOB1 (transducer of ERBB2, 1)
- CDT1 (chromatin licensing and DNA replication factor 1)
- NKRF (NFKB repressing factor)
- HACD3 (3-hydroxyacyl-CoA dehydratase 3)
- MIER3 (MIER family member 3)
- SOX4 (SRY-box transcription factor 4)
- SOCS4 (suppressor of cytokine signaling 4)
- LRRC8B (leucine rich repeat containing 8 VRAC subunit B)
- TXNDC11 (thioredoxin domain containing 11)
- LRRC58 (leucine rich repeat containing 58)
- ZNF142 (zinc finger protein 142)
- CBX5 (chromobox 5)
- EEF2K (eukaryotic elongation factor 2 kinase)
- GPRC5A (G protein-coupled receptor class C group 5 member A)
- SOCS7 (suppressor of cytokine signaling 7)
- NDC1 (NDC1 transmembrane nucleoporin)
- SON (SON DNA and RNA binding protein)
- DCUN1D2 (defective in cullin neddylation 1 domain containing 2)
- FOXJ3 (forkhead box J3)
- SERPINB9 (serpin family B member 9)
- CHERP (calcium homeostasis endoplasmic reticulum protein)
- LYSMD3 (LysM domain containing 3)
- SLC29A1 (solute carrier family 29 member 1 (Augustine blood group))
- CTPS1 (CTP synthase 1)
- ZNF280B (zinc finger protein 280B)
- RFX1 (regulatory factor X1)
- TSR1 (TSR1 ribosome maturation factor)
- CDK2 (cyclin dependent kinase 2)
- PPP6R3 (protein phosphatase 6 regulatory subunit 3)
- B4GALT6 (beta-1,4-galactosyltransferase 6)
- LGALS3BP (galectin 3 binding protein)
- ACSL4 (acyl-CoA synthetase long chain family member 4)
- ZNF629 (zinc finger protein 629)
- MLLT10 (MLLT10 histone lysine methyltransferase DOT1L cofactor)
- RNMT (RNA guanine-7 methyltransferase)
- EPHA4 (EPH receptor A4)
- COX14 (cytochrome c oxidase assembly factor COX14)
- PAFAH1B1 (platelet activating factor acetylhydrolase 1b regulatory subunit 1)
- TMEM167B (transmembrane protein 167B)
- PMAIP1 (phorbol-12-myristate-13-acetate-induced protein 1)
- S100PBP (S100P binding protein)
- MYH9 (myosin heavy chain 9)

Targets supported by Chimeric fragments, HITS-CLIP, PAR-CLIP, qCLASH (99):
- ABT1 (activator of basal transcription 1)
- AGO2 (argonaute RISC catalytic component 2)
- ANP32E (acidic nuclear phosphoprotein 32 family member E)
- ARCN1 (archain 1 coat protein complex I subunit delta)
- ARID3B (AT-rich interaction domain 3B)
- ARL6IP1 (ARL6 interacting reticulophagy regulator 1)
- ASPM (assembly factor for spindle microtubules)
- ASXL1 (ASXL transcriptional regulator 1)
- ATP2A2 (ATPase sarcoplasmic/endoplasmic reticulum Ca2+ transporting 2)
- ATP6V1G1 (ATPase H+ transporting V1 subunit G1)
- ATXN7L3B (ataxin 7 like 3B)
- BAZ1A (bromodomain adjacent to zinc finger domain 1A)
- BTG2 (BTG anti-proliferation factor 2)
- CAND1 (cullin associated and neddylation dissociated 1)
- CD200R1 (CD200 receptor 1)
- CLPTM1 (CLPTM1 regulator of GABA type A receptor forward trafficking)
- CNIH1 (cornichon family member 1)
- CNOT11 (CCR4-NOT transcription complex subunit 11)
- COL4A1 (collagen type IV alpha 1 chain)
- DMWD (DM1 locus, WD repeat containing)
- DVL3 (dishevelled segment polarity protein 3)
- E2F5 (E2F transcription factor 5)
- EIF4G2 (eukaryotic translation initiation factor 4 gamma 2)
- EIF4H (eukaryotic translation initiation factor 4H)
- ERO1A (endoplasmic reticulum oxidoreductase 1 alpha)
- ETF1 (eukaryotic translation termination factor 1)
- EXOC5 (exocyst complex component 5)
- EXOSC10 (exosome component 10)
- FAF2 (Fas associated factor family member 2)
- FOXK2 (forkhead box K2)
- GALNT2 (polypeptide N-acetylgalactosaminyltransferase 2)
- GARS1 (glycyl-tRNA synthetase 1)
- GATA6 (GATA binding protein 6)
- GOLT1B (golgi transport 1B)
- GXYLT1 (glucoside xylosyltransferase 1)
- HECTD1 (HECT domain E3 ubiquitin protein ligase 1)
- HIPK2 (homeodomain interacting protein kinase 2)
- HSPA8 (heat shock protein family A (Hsp70) member 8)
- IGF1R (insulin like growth factor 1 receptor)
- IGF2BP1 (insulin like growth factor 2 mRNA binding protein 1)
- IPO9 (importin 9)
- KLF9 (KLF transcription factor 9)
- KLHL42 (kelch like family member 42)
- LAMC1 (laminin subunit gamma 1)
- LANCL1 (LanC like glutathione S-transferase 1)
- LDLR (low density lipoprotein receptor)
- LMBR1L (limb development membrane protein 1 like)
- LRIG3 (leucine rich repeats and immunoglobulin like domains 3)
- MAP3K21 (mitogen-activated protein kinase kinase kinase 21)
- MAP3K9 (mitogen-activated protein kinase kinase kinase 9)
- MDM2 (MDM2 proto-oncogene)
- MED13L (mediator complex subunit 13L)
- MT-ATP6 (mitochondrially encoded ATP synthase 6)
- MT-CO1 (mitochondrially encoded cytochrome c oxidase I)
- NAA30 (N-alpha-acetyltransferase 30, NatC catalytic subunit)
- NAA50 (N-alpha-acetyltransferase 50, NatE catalytic subunit)
- NOL4L (nucleolar protein 4 like)
- NOTCH2 (notch receptor 2)
- NR6A1 (nuclear receptor subfamily 6 group A member 1)
- PBX3 (PBX homeobox 3)
- PDE12 (phosphodiesterase 12)
- PDIA3 (protein disulfide isomerase family A member 3)
- PFN1 (profilin 1)
- PGRMC1 (progesterone receptor membrane component 1)
- PHC3 (polyhomeotic homolog 3)
- PRKAA2 (protein kinase AMP-activated catalytic subunit alpha 2)
- PRPF38B (pre-mRNA processing factor 38B)
- PRPF8 (pre-mRNA processing factor 8)
- PSMB3 (proteasome 20S subunit beta 3)
- PSME4 (proteasome activator subunit 4)
- RAB21 (RAB21, member RAS oncogene family)
- RHOB (ras homolog family member B)
- RIMOC1 (RAB7A interacting MON1-CCZ1 complex subunit 1)
- RNASEH2B (ribonuclease H2 subunit B)
- RNF26 (ring finger protein 26)
- RSF1 (remodeling and spacing factor 1)
- SACK1G (scaffolding CK1 anchoring protein G)
- SMARCC1 (SWI/SNF related BAF chromatin remodeling complex subunit C1)
- SMARCD1 (SWI/SNF related BAF chromatin remodeling complex subunit D1)
- SMC1A (structural maintenance of chromosomes 1A)
- SMG8 (SMG8 nonsense mediated mRNA decay factor)
- SRRM2 (serine/arginine repetitive matrix 2)
- SRSF8 (serine and arginine rich splicing factor 8)
- SSRP1 (structure specific recognition protein 1)
- STARD7 (StAR related lipid transfer domain containing 7)
- TNPO1 (transportin 1)
- TRIR (telomerase RNA component interacting RNase)
- TRRAP (transformation/transcription domain associated protein)
- TTL (tubulin tyrosine ligase)
- TXLNA (taxilin alpha)
- UBE2B (ubiquitin conjugating enzyme E2 B)
- UBE2O (ubiquitin conjugating enzyme E2 O)
- USP24 (ubiquitin specific peptidase 24)
- YOD1 (YOD1 deubiquitinase)
- ZBTB39 (zinc finger and BTB domain containing 39)
- ZCCHC3 (zinc finger CCHC-type containing 3)
- ZNF292 (zinc finger protein 292)
- ZNF460 (zinc finger protein 460)
- ZNF8 (zinc finger protein 8)

Targets supported by Chimeric fragments, HITS-CLIP, qCLASH (6):
FBXL5, GNG5, HOMER1, RPS6KA3, C5orf22, NELFCD

Targets supported by Chimeric fragments, PAR-CLIP (27):
AURKB, AZIN1, C10orf88, CDKN1B, CRK, DNAJC11, DPM2, FEM1C, FZD8, GPBP1L1, HOXB7, MAL2, MAPKAP1, MRPL22, NUCLEOLIN, ODC1, PARP1, PGM3, RAB5C, RORA, SERTAD2, SOAT1, TFDP1, TNPO3, ULK1,
ULK3, ZMAT3

Targets supported by Chimeric fragments, PAR-CLIP, qCLASH (4):
ELMOD2, GPR137B, PIM1, SESN2

Targets supported by Chimeric fragments, qCLASH (3):
- GNA12 (G protein subunit alpha 12)
- MTMR2 (myotubularin related protein 2)
- SRP9 (signal recognition particle 9)

Targets supported by HITS-CLIP (3341):
A1CF, A2M, AARSD1, AASDH, AASS, ABAT, ABCA10, ABCA3, ABCA5, ABCB7, ABCB8, ABCB9, ABCC11, ABCC8, ABCC9, ABCF2-H2BK1, ABHD11, ABHD12, ABHD13, ABHD18, ABHD3, ABHD6, ABI3BP, ABLIM3, ABRAXAS2,
ABTB2, ABTB3, AC079447.1, ACACB, ACAD10, ACAD8, ACADSB, ACAP3, ACBD5, ACD, ACKR3, ACO1, ACO2, ACOT7, ACOT9, ACOX2, ACP2, ACSL1, ACSL6, ACSS2, ACTBL2, ACTC1, ACTG2, ACTL6B, ACTN2,
ACTN3, ACTR1A, ACTR1B, ACTR8, ADAM12, ADAM19, ADAM22, ADAM23, ADAM32, ADAMTS12, ADAMTS15, ADAMTS19, ADAMTS4, ADAMTS5, ADAMTS7, ADAMTS9, ADAMTSL2, ADARB2, ADCK1, ADCY2, ADCY5, ADCY9, ADCYAP1R1, ADD1, ADD3,
ADGRA1, ADGRA2, ADGRB1, ADGRB3, ADGRD1, ADGRF5, ADGRG2, ADGRG6, ADGRL3, ADGRL4, ADH1B, ADISSP, ADORA1, ADRA1A, ADRA1B, ADRA2A, ADSL, AFAP1, AFAP1L2, AFF1, AFF2, AFF3, AFG2B, AFP, AGAP9,
AGK, AGPAT4, AGR2, AGT, AGXT, AHCTF1, AHCY, AHI1, AHNAK2, AJM1, AK9, AKAP6, AKIRIN2, AKR1C4, ALAS1, ALCAM, ALDH1L2, ALDH6A1, ALDOA, ALDOC, ALG10, ALG12, ALG13, ALG2, ALG5,
ALKBH4, ALOX5, ALPK1, ALPK2, ALS2, AMACR, AMBRA1, AMFR, AMPH, ANAPC16, ANAPC4, ANGEL2, ANGPT2, ANGPTL2, ANK2, ANK3, ANKMY2, ANKRD1, ANKRD2, ANKRD27, ANKRD34A, ANKRD34B, ANKRD34C, ANKRD39, ANKRD45,
ANKRD6, ANKS1A, ANO4, ANTXR2, ANXA3, ANXA5, ANXA6, ANXA9, AP1AR, AP1G2, AP2S1, AP3M2, AP5M1, AP5S1, APAF1, APBA1, APBA2, APBB1, APBB3, APC2, APCDD1, APEX1, APH1B, APLF, APLNR,
APMAP, APOB, APOD, APOL2, APRT, AQP4, ARAP2, ARAP3, ARB2A, ARC, ARFGEF3, ARFRP1, ARHGAP10, ARHGAP11A-SCG5, ARHGAP18, ARHGAP20, ARHGAP35, ARHGAP44, ARHGAP8, ARHGDIB, ARHGDIG, ARHGEF10, ARHGEF10L, ARHGEF15, ARHGEF17,
ARHGEF37, ARHGEF39, ARID3C, ARID4A, ARL15, ARL2-SNX15, ARL4A, ARL6IP6, ARMC10, ARMC6, ARMC8, ARMC9, ARMCX2, ARMCX5-GPRASP2, ARMCX6, ARMH1, ARNT, ARNT2, ARPC1A, ARPC4, ARPIN-AP3S2, ARPP21, ARRDC2, ARSB, ART4,
ARVCF, ASAP3, ASB7, ASRGL1, ASS1, ASTE1, ASTN1, ASXL3, ATCAY, ATF1, ATG10, ATG101, ATG3, ATG4C, ATG7, ATL1, ATP10D, ATP13A1, ATP1A2, ATP1B2, ATP1B3, ATP2A1, ATP2B3, ATP2B4, ATP5MC1,
ATP5MF-PTCD1, ATP5MJ, ATP5PD, ATP6V0A1, ATP6V0B, ATP6V0C, ATP6V1G2-DDX39B, ATP7B, ATP8A1, ATP8A2, ATP8B1, ATP8B4, ATRIP, ATRN, ATRNL1, ATXN10, ATXN7, ATXN7L1, AUH, AUTS2, B3GALNT2, B3GALT2, B3GALT9, B3GAT1, B3GLCT,
B3GNT4, B3GNT9, B4GALNT3, B4GALT4, BACE1, BAG2, BAG3, BAIAP2L1, BAIAP3, BANF1, BARD1, BAX, BBLN, BBS1, BBS4, BBS5, BCAN, BCAS1, BCAS2, BCAS3, BCDIN3D, BCKDHB, BCL11B, BCL2L12, BCL2L2,
BCL6, BCL7B, BCO2, BCORL1, BDKRB2, BEGAIN, BEND6, BEST1, BEX2, BGN, BHLHE22, BHLHE41, BICD1, BIVM, BLOC1S5, BLOC1S5-TXNDC5, BMAL1, BMERB1, BMF, BMP7, BMPER, BMPR1A, BMPR2, BMS1, BNC1,
BNIP3L, BOC, BOD1, BOLA3, BPHL, BRF1, BRINP1, BRPF3, BSN, BST2, BTBD10, BTBD17, BTBD2, BTBD3, BTBD8, BTBD9, BTF3L4, BTK, BUB3, C10orf71, C11orf87, C16orf89, C19orf12, C19orf25, C19orf33,
C1GALT1C1, C1orf21, C1QA, C1QL2, C1QTNF3, C1QTNF3-AMACR, C1S, C22orf39, C2CD2L, C2CD4A, C3, C3orf70, C4A, C4B, C4orf33, C5AR2, C5orf34, C6orf120, C6orf141, C6orf163, C6orf47, C7orf25, C8orf44-SGK3, C8orf82, C9orf72,
CA11, CAB39, CABIN1, CABLES2, CABP1, CACNA1A, CACNA1B, CACNA1C, CACNA1E, CACNA1G, CACNA1I, CACNA1S, CACNA2D3, CACNB2, CACNB4, CACNG2, CACNG4, CALHM5, CALM2, CALN1, CAMK1D, CAMK1G, CAMK2A, CAMK2B, CAMK2G,
CAMKK1, CAMKK2, CAMLG, CAMSAP1, CANX, CAP2, CAPN3, CARD19, CARHSP1, CARMIL1, CARMIL3, CARS1, CARTPT, CASD1, CASP1, CASP5, CASP7, CAST, CASTOR2, CBARP, CBX1, CCDC136, CCDC138, CCDC142, CCDC148,
CCDC167, CCDC170, CCDC18, CCDC186, CCDC22, CCDC30, CCDC71, CCDC77, CCDC80, CCDC81, CCDC85B, CCDC92, CCIN, CCN2, CCND3, CCZ1B, CD109, CD151, CD200, CD34, CD36, CD55, CD82, CD8A, CD99L2,
CDAN1, CDC14A, CDC37L1, CDC42EP1, CDC5L, CDCA7L, CDH11, CDH13, CDH2, CDH22, CDH23, CDH5, CDIP1, CDK14, CDK17, CDK18, CDK5R2, CDK5RAP2, CDKL5, CDON, CDYL2, CEBPB, CEBPZ, CEBPZOS, CELA3A,
CELA3B, CELF3, CELF4, CELF5, CELF6, CENPB, CENPE, CENPL, CENPN, CENPO, CENPP, CENPT, CENPU, CENPV, CEP112, CEP15, CEP170, CEP41, CEP68, CEPT1, CERS4, CES1, CFAP36, CFAP418, CFH,
CFTR, CGNL1, CHGA, CHGB, CHI3L2, CHID1, CHL1, CHLSN, CHMP2B, CHMP4B, CHMP7, CHN1, CHRDL1, CHRM3, CHRNA5, CHRNB1, CHRNB2, CHST10, CHST11, CHST12, CHST14, CHST2, CHSY1, CHSY3, CIAO3,
CIART, CIT, CITED2, CITED4, CKAP2L, CLCF1, CLCN4, CLCN6, CLDN5, CLEC16A, CLEC2L, CLGN, CLIP3, CLIP4, CLN3, CLOCK, CLPSL1, CLSTN2, CLVS2, CMKLR2, CMTR2, CNBP, CNDP1, CNDP2, CNFN,
CNKSR2, CNN1, CNOT10, CNPY2, CNR1, CNTN2, CNTN4, CNTNAP3, CNTNAP4, CNTNAP5, COBL, COG1, COG7, COL14A1, COL15A1, COL1A1, COL1A2, COL21A1, COL25A1, COL5A1, COL5A2, COL6A2, COL6A3, COL8A1, COL9A3,
COMMD3-BMI1, COMMD7, COMT, COPG2, COPS7A, COPS8, COQ9, CORO1B, CORO2B, CORO7-PAM16, COX15, COX18, COX7B, CPA3, CPAP, CPB1, CPEB1, CPED1, CPLANE1, CPLX1, CPM, CPNE3, CPNE4, CPSF2, CPT1B,
CPTP, CRABP2, CRACD, CRADD, CRB1, CREBRF, CREG2, CRELD1, CREM, CRIP1, CRLS1, CRP, CRTAC1, CRYAB, CRYBG1, CRYL1, CRYZ, CRYZL1, CSAD, CSGALNACT1, CSGALNACT2, CSMD2, CSMD3, CSNK2B, CSPG5,
CSPP1, CSTF2, CSTPP1, CTDNEP1, CTDSP1, CTNNA2, CTNNBIP1, CTNNBL1, CTRB1, CTSD, CTSH, CTSL, CTTN, CTXND1, CUEDC1, CUL1, CUL4A, CUX2, CWC22, CWC25, CXCL12, CXCL2, CXCL3, CXCL8, CXXC4,
CXXC5, CYB561D1, CYB5A, CYB5R5, CYLD, CYP2C8, CYP2J2, CYP39A1, CYP46A1, CYP4F22, CYRIA, CYSLTR1, CYTH3, CYYR1, D2HGDH, DAAM2, DACH1, DACH2, DACT1, DAGLA, DARS2, DBNL, DBR1, DCAF11, DCAF17,
DCAF4, DCDC2, DCHS2, DCLK1, DCTD, DCTN1, DCTN4, DCUN1D4, DCUN1D5, DCX, DDHD2, DDN, DDX19B, DDX21, DDX28, DDX46, DDX51, DDX56, DDX59, DDX60, DEF8, DEGS2, DENND10, DENND6B, DEPTOR,
DERL2, DERPC, DES, DET1, DFFB, DGKA, DGKE, DGKI, DGKK, DGKZ, DGLUCY, DHODH, DHPS, DHX36, DHX57, DIABLO, DIDO1, DIMT1, DIO3, DIRAS2, DISP2, DKK3, DLC1, DLG2, DLG3,
DLGAP2, DLGAP3, DLK2, DMAP1, DMPK, DNAAF11, DNAAF5, DNAAF9, DNAH11, DNAH14, DNAH2, DNAJA3, DNAJB2, DNAJB5, DNAJC14, DNAJC18, DNAJC2, DNAJC22, DNAJC24, DNAJC3, DNAJC30, DNAJC6, DNAL1, DNER, DNM1,
DNMT1, DNMT3B, DOC2B, DOCK11, DOCK3, DOCK7, DOK6, DOP1B, DPH7, DPP10, DPP6, DPY19L1, DPY19L3, DPYSL3, DRAXIN, DSC1, DSC2, DSCAM, DSCAML1, DSE, DSTN, DTD2, DTNA, DTWD1, DTWD2,
DTX3, DTX4, DUS4L-BCAP29, DUSP10, DUSP22, DUSP26, DUSP9, DYNC1I1, DYNC1I2, DYNC1LI1, DYNC2I1, DYNC2I2, DYNLRB1, DZANK1, DZIP1, EBF3, ECI2, ECM1, EDA, EDRF1, EEF1A2, EEF1E1-BLOC1S5, EFCAB11, EFCAB12, EFEMP1,
EFHD1, EFNA1, EFNA5, EFNB3, EFS, EGFL7, EGLN2, EGR4, EHBP1, EHD2, EHHADH, EIF2AK1, EIF2S3B, EIF3C, EIF4E, EIF4E3, EIF4G3, ELAPOR1, ELAPOR2, ELAVL2, ELAVL3, ELF2, ELFN1, ELMOD1, ELN,
ELOVL2, ELOVL7, ELP1, ELP2, EMB, EMC10, EMC8, EMILIN2, EML3, EML5, EML6, EMP2, ENDOD1, ENG, ENO2, ENPP1, ENPP2, ENPP4, ENSG00000100101, ENSG00000111780, ENSG00000124593, ENSG00000125695, ENSG00000141979, ENSG00000197991, ENSG00000203546,
ENSG00000214265, ENSG00000228144, ENSG00000248751, ENSG00000249141, ENSG00000249209, ENSG00000250349, ENSG00000251184, ENSG00000251357, ENSG00000251537, ENSG00000251569, ENSG00000254553, ENSG00000254706, ENSG00000255330, ENSG00000255439, ENSG00000256349, ENSG00000257341, ENSG00000257390, ENSG00000257411, ENSG00000257921, ENSG00000258461, ENSG00000258529, ENSG00000258539, ENSG00000258653, ENSG00000258677, ENSG00000258728,
ENSG00000258830, ENSG00000259522, ENSG00000260092, ENSG00000260537, ENSG00000260729, ENSG00000260914, ENSG00000261732, ENSG00000261832, ENSG00000261915, ENSG00000262302, ENSG00000262304, ENSG00000262526, ENSG00000262560, ENSG00000262730, ENSG00000263020, ENSG00000264187, ENSG00000264813, ENSG00000266076, ENSG00000266086, ENSG00000267110, ENSG00000267168, ENSG00000267303, ENSG00000267477, ENSG00000267618, ENSG00000267699,
ENSG00000268173, ENSG00000268193, ENSG00000269547, ENSG00000269590, ENSG00000270149, ENSG00000271741, ENSG00000271949, ENSG00000272305, ENSG00000272410, ENSG00000272617, ENSG00000272772, ENSG00000272897, ENSG00000272916, ENSG00000273025, ENSG00000273049, ENSG00000273167, ENSG00000273259, ENSG00000274944, ENSG00000277971, ENSG00000282034, ENSG00000282278, ENSG00000283189, ENSG00000283201, ENSG00000283228, ENSG00000283761,
ENSG00000283782, ENSG00000284461, ENSG00000284776, ENSG00000284820, ENSG00000284946, ENSG00000284952, ENSG00000284989, ENSG00000285218, ENSG00000285245, ENSG00000285253, ENSG00000285404, ENSG00000285505, ENSG00000285589, ENSG00000285635, ENSG00000285708, ENSG00000285777, ENSG00000285779, ENSG00000285791, ENSG00000285816, ENSG00000285827, ENSG00000285854, ENSG00000285868, ENSG00000285897, ENSG00000285901, ENSG00000285942,
ENSG00000285953, ENSG00000285982, ENSG00000285991, ENSG00000286001, ENSG00000286192, ENSG00000286235, ENSG00000286239, ENSG00000286268, ENSG00000287694, ENSG00000288053, ENSG00000288520, ENSG00000288550, ENSG00000288591, ENSG00000288637, ENSG00000288640, ENSG00000288674, ENSG00000288683, ENSG00000288698, ENSG00000288711, ENSG00000288721, ENSG00000288725, ENSG00000288894, ENSG00000289027, ENSG00000289282, ENSG00000289503,
ENSG00000289653, ENSG00000289685, ENSG00000289690, ENSG00000289692, ENSG00000289695, ENSG00000289697, ENSG00000289720, ENSG00000289724, ENSG00000289763, ENSG00000290180, ENSG00000290315, ENSG00000290318, ENSG00000291239, ENSG00000291315, ENTREP2, EOGT, EOMES, EPB41L2, EPB41L3, EPB41L4A, EPCAM, EPHA3, EPHA6, EPHA7, EPHB1,
EPHB4, EPHB6, EPHX2, EPOR, EPS15L1, EPS8, EPYC, ERAP2, ERBB4, ERC2, ERCC1, ERCC4, ERCC5, ERCC6, ERCC6L, ERCC6L2, ERCC8, ERG, ERICH3, ERMARD, ERMN, ERMP1, ERV3-1, ESCO1, ESR1,
ESRRG, ETAA1, ETFA, ETFB, ETNPPL, ETS1, ETS2, ETV1, ETV5, EVL, EXOC2, EXOC3, EXOC6, EXOSC6, EXOSC8, F11R, F2R, FAABTP, FABP5, FADD, FAF1, FAHD2B, FAIM2, FAM107A, FAM111A,
FAM114A2, FAM131B, FAM135B, FAM13B, FAM149A, FAM204A, FAM20B, FAM217B, FAM219A, FAM219B, FAM221A, FAM229B, FAM234B, FAM241B, FAM47E-STBD1, FAM76A, FAM76B, FAM89B, FAM8A1, FANCA, FANCF, FANCI, FARP2, FARS2, FASTKD1,
FASTKD2, FBLN7, FBN3, FBXL13, FBXL14, FBXL17, FBXL4, FBXL7, FBXO10, FBXO17, FBXO30, FBXO33, FBXO34, FBXO9, FBXW4, FDPS, FDX1, FECH, FER1L6, FGA, FGB, FGD4, FGD6, FGF1, FGF11,
FGF13, FGF14, FGFBP3, FGFR3, FHIP1A, FHIP1B, FHIP2B, FHL1, FIBIN, FIG4, FIGNL2, FILIP1, FJX1, FKBP1B, FKBP3, FKBP5, FKBPL, FLT1, FLVCR1, FMN1, FMNL1, FMNL2, FMOD, FNDC1, FNDC4,
FNDC9, FOCAD, FOSB, FOXF2, FOXG1, FOXI1, FOXO1, FOXO3B, FOXQ1, FPR1, FRMD3, FRMD5, FRRS1, FRRS1L, FRYL, FSBP, FSD1L, FSIP1, FST, FSTL4, FTO, FUT9, FXYD6-FXYD2, FZD2, FZD4,
G6PC1, G6PC2, GABBR1, GABBR2, GABPB1, GABRA2, GABRA4, GABRB1, GABRB2, GABRG2, GAL3ST4, GALK1, GALNT1, GALNT11, GALNT16, GALNT17, GALNT5, GARNL3, GAS1, GASK1B, GATA3, GATC, GBE1, GBP4, GC
